microRNA set: MYO1F
Species: Homo sapiens
Database: miEAA, NPInter mature

microRNAs (5):
- hsa-miR-214-3p
- hsa-miR-514b-3p
- hsa-miR-631
- hsa-miR-761
- hsa-miR-514a-3p
